Organism: Homo sapiens
Source: miEAA, NPInter mature

microRNAs (8):
hsa-miR-3190-5p, hsa-miR-10b-3p, hsa-miR-1256, hsa-miR-147a, hsa-miR-541-3p, hsa-miR-377-3p, hsa-miR-3928-3p, hsa-miR-766-3p

microRNA set: COL6A2
